# cellular response to vascular endothelial growth factor stimulus

Organism: Canis lupus familiaris
Source: Gene Ontology annotations
Aspect: biological process
Evidence codes: IEA electronic annotation

Any process that results in a change in state or activity of a cell (in terms of movement, secretion, enzyme production, gene expression, etc.) as a result of a vascular endothelial growth factor stimulus.

Genes annotated directly: involved in, IEA (11):
- ANXA1 (annexin A1)
- DAB2IP (DAB2 interacting protein)
- DLL4 (delta like canonical Notch ligand 4)
- EGR3 (early growth response 3)
- ERN1 (endoplasmic reticulum to nucleus signaling 1)
- FLT1 (fms related receptor tyrosine kinase 1)
- GAS1 (growth arrest specific 1)
- ITGB1BP1 (integrin subunit beta 1 binding protein 1)
- NOTCH1 (notch receptor 1)
- PRKD2 (protein kinase D2)
- SPHK1 (sphingosine kinase 1)

Further genes annotated to more specific terms (14):
- NUS1 (NUS1 dehydrodolichyl diphosphate synthase subunit)
- VEGFC (vascular endothelial growth factor C)
- PDGFRA (platelet derived growth factor receptor alpha)
- VEGFD (vascular endothelial growth factor D)
- PIK3CD (phosphatidylinositol-4,5-bisphosphate 3-kinase catalytic subunit delta)
- NRP1 (neuropilin 1)
- PDGFRB (platelet derived growth factor receptor beta)
- VEGFB (vascular endothelial growth factor B)
- FLT4 (fms related receptor tyrosine kinase 4)
- RELA (RELA proto-oncogene, NF-kB subunit)
- KDR (kinase insert domain receptor)
- VEGFA (vascular endothelial growth factor A)
- NRP2 (neuropilin 2)
- PGF (placental growth factor)

Identifier: GO:0035924
Synonyms: cellular response to vascular endothelial growth factor; cellular response to VEGF
Parent terms: is a cellular response to growth factor stimulus
Child terms with annotated genes: vascular endothelial growth factor signaling pathway (15)
